microRNA set: Lymphoblastic leukemia
Species: Homo sapiens
Database: miEAA, MNDR precursor

microRNAs (515):
hsa-mir-1228, hsa-mir-376b, hsa-let-7i, hsa-mir-3151, hsa-mir-4257, hsa-mir-1469, hsa-mir-217, hsa-mir-1305, hsa-mir-500b, hsa-mir-1302-3, hsa-mir-411, hsa-mir-210, hsa-mir-518c, hsa-mir-1302-8, hsa-mir-154, hsa-mir-650, hsa-let-7a-2, hsa-mir-552, hsa-mir-602, hsa-mir-521-2, hsa-mir-636, hsa-mir-302a, hsa-mir-383, hsa-mir-1299, hsa-mir-186,
hsa-mir-15b, hsa-let-7c, hsa-mir-663a, hsa-mir-590, hsa-mir-521-1, hsa-mir-595, hsa-mir-132, hsa-mir-1227, hsa-mir-27b, hsa-mir-592, hsa-mir-510, hsa-mir-873, hsa-mir-487a, hsa-mir-548d-2, hsa-mir-182, hsa-mir-147b, hsa-mir-382, hsa-mir-101-2, hsa-mir-648, hsa-mir-151b, hsa-mir-1302-4, hsa-mir-1271, hsa-mir-183, hsa-mir-1296, hsa-mir-452,
hsa-mir-299, hsa-mir-492, hsa-mir-548d-1, hsa-mir-21, hsa-mir-542, hsa-mir-933, hsa-mir-612, hsa-mir-574, hsa-mir-103b-2, hsa-mir-514a-2, hsa-mir-103b-1, hsa-mir-518a-2, hsa-mir-575, hsa-mir-320b-2, hsa-mir-3186, hsa-mir-544a, hsa-mir-433, hsa-mir-301a, hsa-mir-190a, hsa-mir-550a-1, hsa-mir-134, hsa-mir-30b, hsa-mir-146a, hsa-let-7f-2, hsa-mir-3179-3,
hsa-mir-512-1, hsa-mir-550a-3, hsa-mir-515-2, hsa-mir-92a-1, hsa-mir-610, hsa-mir-93, hsa-mir-1229, hsa-mir-188, hsa-mir-16-2, hsa-mir-766, hsa-mir-519b, hsa-mir-593, hsa-mir-376a-1, hsa-mir-711, hsa-mir-125b-1, hsa-mir-2110, hsa-mir-659, hsa-mir-526b, hsa-mir-520b, hsa-mir-514a-3, hsa-mir-513b, hsa-mir-515-1, hsa-mir-32, hsa-mir-9-1, hsa-mir-520f,
hsa-mir-744, hsa-let-7b, hsa-mir-192, hsa-mir-548a-1, hsa-mir-1293, hsa-mir-599, hsa-mir-181b-1, hsa-mir-2355, hsa-mir-198, hsa-mir-129-2, hsa-mir-628, hsa-mir-20b, hsa-mir-379, hsa-mir-34b, hsa-mir-1231, hsa-mir-378d-1, hsa-mir-523, hsa-mir-577, hsa-mir-551a, hsa-mir-424, hsa-mir-527, hsa-mir-513a-1, hsa-mir-33a, hsa-mir-1290, hsa-mir-331,
hsa-mir-153-2, hsa-mir-125a, hsa-mir-216a, hsa-mir-615, hsa-mir-497, hsa-mir-512-2, hsa-mir-378a, hsa-mir-151a, hsa-mir-214, hsa-mir-148b, hsa-mir-570, hsa-mir-520a, hsa-mir-422a, hsa-mir-3179-1, hsa-mir-1234, hsa-mir-451a, hsa-mir-514a-1, hsa-mir-29c, hsa-mir-101-1, hsa-mir-122, hsa-mir-410, hsa-mir-550b-1, hsa-mir-564, hsa-let-7g, hsa-mir-323a,
hsa-mir-29b-1, hsa-mir-1285-1, hsa-mir-1285-2, hsa-mir-30e, hsa-mir-2861, hsa-mir-378g, hsa-mir-642a, hsa-mir-483, hsa-mir-328, hsa-mir-363, hsa-mir-519a-1, hsa-mir-1286, hsa-mir-365b, hsa-mir-517c, hsa-mir-1181, hsa-mir-9-2, hsa-mir-10b, hsa-mir-489, hsa-mir-142, hsa-mir-147a, hsa-mir-135a-2, hsa-mir-124-3, hsa-mir-633, hsa-mir-298, hsa-mir-194-2,
hsa-mir-487b, hsa-mir-138-2, hsa-mir-374b, hsa-mir-3196, hsa-mir-105-1, hsa-mir-320e, hsa-mir-384, hsa-mir-454, hsa-mir-26a-2, hsa-mir-941-1, hsa-mir-1322, hsa-mir-1297, hsa-mir-29b-2, hsa-mir-301b, hsa-mir-647, hsa-mir-1323, hsa-mir-621, hsa-mir-26a-1, hsa-let-7e, hsa-mir-16-1, hsa-mir-143, hsa-mir-127, hsa-mir-520d, hsa-mir-199b, hsa-mir-4306,
hsa-mir-520c, hsa-mir-200c, hsa-mir-661, hsa-mir-302f, hsa-mir-30c-2, hsa-mir-378c, hsa-mir-377, hsa-mir-296, hsa-mir-31, hsa-mir-378b, hsa-mir-513a-2, hsa-mir-431, hsa-mir-646, hsa-mir-1302-5, hsa-mir-15a, hsa-mir-1303, hsa-mir-506, hsa-mir-27a, hsa-mir-325, hsa-mir-499a, hsa-mir-484, hsa-mir-181a-1, hsa-mir-320d-2, hsa-mir-375, hsa-mir-1909,
hsa-mir-153-1, hsa-mir-1202, hsa-mir-622, hsa-mir-148a, hsa-mir-1224, hsa-mir-26b, hsa-mir-365a, hsa-mir-1249, hsa-mir-571, hsa-mir-30c-1, hsa-mir-212, hsa-mir-509-3, hsa-mir-668, hsa-mir-505, hsa-mir-432, hsa-mir-3130-1, hsa-mir-338, hsa-mir-1471, hsa-mir-202, hsa-mir-337, hsa-mir-520e, hsa-mir-200a, hsa-mir-941-3, hsa-mir-30a, hsa-mir-107,
hsa-mir-29a, hsa-mir-208a, hsa-mir-1266, hsa-mir-760, hsa-mir-660, hsa-mir-320c-1, hsa-mir-330, hsa-mir-503, hsa-mir-22, hsa-mir-320c-2, hsa-mir-376a-2, hsa-mir-605, hsa-mir-7-3, hsa-mir-652, hsa-mir-591, hsa-mir-346, hsa-mir-25, hsa-mir-300, hsa-mir-1245b, hsa-mir-624, hsa-mir-181d, hsa-mir-675, hsa-mir-525, hsa-mir-516a-2, hsa-mir-518e,
hsa-mir-449c, hsa-mir-196b, hsa-mir-1302-7, hsa-mir-3148, hsa-mir-455, hsa-mir-200b, hsa-let-7a-1, hsa-mir-193b, hsa-mir-218-1, hsa-mir-449a, hsa-mir-520h, hsa-mir-765, hsa-mir-409, hsa-mir-519a-2, hsa-mir-204, hsa-mir-367, hsa-mir-211, hsa-mir-1183, hsa-mir-1301, hsa-mir-708, hsa-mir-548a-3, hsa-mir-199a-2, hsa-mir-335, hsa-mir-638, hsa-mir-526a-2,
hsa-mir-155, hsa-mir-3179-2, hsa-mir-96, hsa-mir-324, hsa-mir-302c, hsa-mir-378e, hsa-mir-7-2, hsa-mir-140, hsa-mir-518b, hsa-mir-28, hsa-mir-371a, hsa-mir-374a, hsa-mir-302e, hsa-mir-9-3, hsa-mir-885, hsa-mir-548a-2, hsa-mir-208b, hsa-mir-584, hsa-mir-657, hsa-mir-184, hsa-mir-1302-2, hsa-mir-141, hsa-mir-663b, hsa-mir-598, hsa-mir-30d,
hsa-mir-378f, hsa-mir-630, hsa-mir-320a, hsa-mir-495, hsa-mir-498, hsa-mir-181c, hsa-mir-378d-2, hsa-mir-130a, hsa-mir-99a, hsa-mir-136, hsa-mir-128-1, hsa-mir-216b, hsa-mir-99b, hsa-mir-190b, hsa-mir-450a-1, hsa-mir-133a-1, hsa-mir-491, hsa-mir-106b, hsa-mir-340, hsa-mir-569, hsa-mir-92b, hsa-mir-421, hsa-mir-181b-2, hsa-mir-519c, hsa-mir-144,
hsa-mir-124-1, hsa-mir-1915, hsa-mir-205, hsa-let-7f-1, hsa-mir-608, hsa-mir-938, hsa-mir-516b-2, hsa-mir-526a-1, hsa-mir-23b, hsa-mir-329-1, hsa-mir-516a-1, hsa-mir-494, hsa-mir-509-1, hsa-mir-524, hsa-mir-103a-2, hsa-mir-758, hsa-mir-361, hsa-mir-194-1, hsa-mir-493, hsa-mir-518f, hsa-mir-539, hsa-mir-185, hsa-mir-1246, hsa-mir-617, hsa-mir-1256,
hsa-mir-1245a, hsa-mir-18a, hsa-mir-100, hsa-mir-133a-2, hsa-mir-323b, hsa-mir-7-1, hsa-mir-1302-6, hsa-mir-655, hsa-mir-18b, hsa-mir-548b, hsa-mir-150, hsa-mir-381, hsa-mir-601, hsa-mir-378h, hsa-mir-550b-2, hsa-mir-135b, hsa-mir-640, hsa-mir-509-2, hsa-mir-139, hsa-mir-513c, hsa-mir-129-1, hsa-mir-1302-1, hsa-mir-941-4, hsa-mir-181a-2, hsa-mir-24-1,
hsa-mir-544b, hsa-mir-423, hsa-mir-326, hsa-mir-767, hsa-mir-1179, hsa-mir-450a-2, hsa-mir-1233-2, hsa-mir-149, hsa-mir-342, hsa-mir-596, hsa-mir-345, hsa-mir-449b, hsa-mir-196a-2, hsa-mir-532, hsa-mir-224, hsa-mir-519d, hsa-mir-376c, hsa-mir-199a-1, hsa-mir-145, hsa-mir-603, hsa-mir-218-2, hsa-mir-3940, hsa-mir-1-2, hsa-mir-106a, hsa-mir-98,
hsa-mir-197, hsa-mir-215, hsa-mir-642b, hsa-mir-718, hsa-mir-944, hsa-mir-372, hsa-mir-583, hsa-mir-561, hsa-mir-95, hsa-mir-488, hsa-mir-370, hsa-mir-616, hsa-mir-124-2, hsa-mir-378i, hsa-mir-1-1, hsa-mir-1260a, hsa-mir-105-2, hsa-let-7a-3, hsa-mir-451b, hsa-mir-128-2, hsa-mir-135a-1, hsa-mir-508, hsa-mir-874, hsa-mir-130b, hsa-mir-500a,
hsa-mir-499b, hsa-mir-516b-1, hsa-mir-637, hsa-mir-518a-1, hsa-mir-632, hsa-mir-152, hsa-mir-10a, hsa-mir-369, hsa-mir-658, hsa-mir-23a, hsa-mir-92a-2, hsa-mir-34c, hsa-mir-320d-1, hsa-mir-206, hsa-mir-517a, hsa-mir-557, hsa-mir-550a-2, hsa-mir-222, hsa-mir-302d, hsa-mir-329-2, hsa-mir-519e, hsa-mir-507, hsa-mir-34a, hsa-mir-320b-1, hsa-mir-548c,
hsa-mir-922, hsa-mir-448, hsa-mir-502, hsa-mir-195, hsa-mir-429, hsa-mir-373, hsa-mir-339, hsa-mir-33b, hsa-mir-297, hsa-mir-614, hsa-mir-520g, hsa-mir-671, hsa-mir-1275, hsa-mir-572, hsa-mir-193a, hsa-mir-24-2, hsa-mir-103a-1, hsa-mir-138-1, hsa-mir-1273c, hsa-mir-3130-2, hsa-mir-302b, hsa-mir-490, hsa-mir-19b-2, hsa-mir-362, hsa-mir-450b,
hsa-mir-125b-2, hsa-mir-625, hsa-mir-1258, hsa-let-7d, hsa-mir-187, hsa-mir-196a-1, hsa-mir-1207, hsa-mir-501, hsa-mir-485, hsa-mir-567, hsa-mir-942, hsa-mir-504, hsa-mir-1233-1, hsa-mir-522, hsa-mir-1827
